CTCF_NB4_hg19_1 (part 1 of 3)
Homo sapiens, Harmonizome dataset ENCODE Transcription Factor Binding Site Profiles

Set type: transcription factor binding site profile
Association: gene-transcription factor binding site profile associations by binding of transcription factor near transcription start site of gene in cell line
Measurement: transcription factor DNA-binding by ChIP-seq

Genes (6223):
A2ML1, AAA1, AAAS, AADACL4, AAK1, AAMDC, AAMP, AANAT, AARS2, AARSD1, AASDHPPT, ABCA1, ABCA13, ABCA15P, ABCA17P, ABCA2, ABCA3, ABCB10, ABCB8, ABCC10, ABCC4, ABCC5, ABCD1, ABCD2, ABCD4,
ABCF2, ABHD11, ABHD13, ABHD14A, ABHD14A-ACY1, ABHD14B, ABHD15, ABHD18, ABHD5, ABI1, ABITRAM, ABL1, ABLIM3, ABR, ABT1, ABTB2, ABTB3, ACAD10, ACAD11, ACADSB, ACADVL, ACAP3, ACAT1, ACBD4, ACBD5,
ACBD6, ACCS, ACE, ACER2, ACER3, ACHE, ACIN1, ACKR3, ACO1, ACO2, ACOT1, ACOT13, ACOX1, ACP2, ACRV1, ACSF2, ACSL3, ACSM1, ACSS2, ACTA2, ACTB, ACTL10, ACTL6A, ACTL8, ACTL9,
ACTR1A, ACTR1B, ACTR3B, ACTR6, ACVR1, ACVR1C, ACY1, ACYP1, ACYP2, ADAM11, ADAM15, ADAM17, ADAM22, ADAM8, ADAMTS10, ADAMTS16, ADAMTS17, ADAMTS2, ADAMTS6, ADAMTS7, ADAMTSL2, ADAMTSL4, ADAMTSL5, ADAP1, ADCK1,
ADCK5, ADCY4, ADD2, ADGRB2, ADGRE2, ADGRE5, ADGRG3, ADIRF, ADISSP, ADK, ADM, ADNP, ADORA1, ADORA2B, ADPGK, ADPRM, ADPRS, ADRA1B, ADRA1D, ADRA2A, ADRA2B, ADRB2, ADRB3, ADRM1, ADSL,
ADSS1, ADSS2, AFF1, AFG3L2, AFMID, AFP, AFTPH, AGA, AGAP2, AGAP3, AGBL1, AGBL2, AGBL3, AGBL5, AGFG1, AGMAT, AGO1, AGO2, AGRN, AGTPBP1, AGTRAP, AHCY, AHCYL1, AHNAK, AHNAK2,
AHSA1, AHSG, AIDA, AIF1L, AIG1, AIMP2, AIP, AIPL1, AIRIM, AJAP1, AJM1, AJUBA, AK3, AK9, AKAP1, AKAP10, AKAP8L, AKR1B1, AKR1B15, AKR7A2P1, AKT1, ALAD, ALCAM, ALDH1A2, ALDH1B1,
ALDH1L2, ALDH2, ALDH3B1, ALDH5A1, ALDH6A1, ALDH9A1, ALG10, ALG10B, ALG11, ALG13, ALG1L1P, ALG3, ALG5, ALG8, ALG9, ALK, ALKAL2, ALKBH1, ALKBH2, ALKBH4, ALKBH5, ALKBH8, ALOXE3, ALPL, ALS2CL,
AMDHD1, AMER1, AMFR, AMIGO2, AMIGO3, AMOTL1, AMPD3, AMZ1, ANAPC2, ANAPC7, ANGEL1, ANGPT1, ANGPTL4, ANKAR, ANKH, ANKIB1, ANKLE1, ANKLE2, ANKMY1, ANKRD10, ANKRD11, ANKRD13B, ANKRD13D, ANKRD17, ANKRD18A,
ANKRD18B, ANKRD18DP, ANKRD2, ANKRD20A4P, ANKRD20A5P, ANKRD30BL, ANKRD31, ANKRD36, ANKRD36B, ANKRD39, ANKRD42, ANKRD46, ANKRD50, ANKRD52, ANKRD53, ANKRD6, ANKRD63, ANKRD9, ANKS3, ANKS6, ANO6, ANO8, ANO9, ANP32B, ANP32E,
ANTKMT, ANTXR1, ANXA11, ANXA2P2, ANXA2R, ANXA4, ANXA5, AOC2, AP1AR, AP1B1P1, AP1G2, AP1S2, AP2A2, AP2M1, AP3M1, AP3M2, AP3S1, AP4B1, AP4E1, AP5S1, APAF1, APBA1, APBA2, APBA3, APBB2,
API5, APLF, APOA1, APOA5, APOB, APOBEC1, APOBEC3B, APOBEC3C, APOE, APOL2, APOL5, APOO, APP, APPL2, APRT, AQP3, AQP6, AQP7, AQR, ARAF, ARAP1, ARAP2, ARB2A, ARC, ARCN1,
ARF3, ARF4, ARF5, ARFGAP2, ARFGEF2, ARFIP1, ARFRP1, ARG2, ARHGAP11A, ARHGAP11B, ARHGAP12, ARHGAP15, ARHGAP19, ARHGAP19-SLIT1, ARHGAP22, ARHGAP26, ARHGAP27, ARHGAP4, ARHGAP40, ARHGAP42, ARHGDIA, ARHGEF12, ARHGEF16, ARHGEF17, ARHGEF18,
ARHGEF2, ARHGEF39, ARHGEF40, ARID1A, ARID2, ARID4B, ARID5B, ARIH1, ARIH2, ARIH2OS, ARK2N, ARL15, ARL2, ARL2-SNX15, ARL2BP, ARL3, ARL4A, ARL5C, ARL6IP1, ARL6IP4, ARL6IP6, ARL8B, ARMC10, ARMC12, ARMC5,
ARMH3, ARPC3, ARPC5, ARPC5L, ARRB1, ARRB2, ARRDC3, ARSA, ART4, ARTN, ARV1, ARVCF, ASAP2, ASB12, ASB6, ASB8, ASB9P1, ASCL2, ASF1A, ASF1B, ASGR1, ASIC1, ASL, ASNS, ASNSD1,
ASPHD1, ASRGL1, ASS1, ASTL, ASXL2, ATAD1, ATAD2, ATAD2B, ATAD3B, ATCAY, ATF1, ATF4, ATF7IP, ATG101, ATG12, ATG13, ATG16L1, ATG16L2, ATG2A, ATG3, ATL1, ATL2, ATL3, ATM, ATMIN,
ATN1, ATOH7, ATOSA, ATOSB, ATP11A, ATP13A1, ATP1B1, ATP1B3, ATP2B4, ATP2C2, ATP5F1D, ATP5F1E, ATP5MC2, ATP5MC3, ATP5ME, ATP5MJ, ATP5MK, ATP6V0A1, ATP6V0C, ATP6V0CP3, ATP6V0D1, ATP6V0E1, ATP6V1A, ATP6V1C2, ATP6V1D,
ATP6V1F, ATP6V1G1, ATP6V1G2, ATP6V1H, ATP7A, ATP7B, ATP8B2, ATP8B3, ATP8B4, ATXN1, ATXN3, ATXN7L1, ATXN7L3, ATXN7L3B, AUP1, AURKAIP1, AVIL, AVPI1, AVPR1A, AXIN1, AZGP1P1, AZI2, AZIN1, B2M, B3GALNT2,
B3GALT4, B3GALT6, B3GAT2, B3GAT3, B3GLCT, B3GNT2, B3GNT7, B4GALNT1, B4GALT3, B4GALT4, B4GALT6, B4GALT7, B9D1, BACC1, BACE1, BAD, BAG1, BAG2, BAG3, BAHCC1, BAHD1, BAIAP2L1, BAK1, BAMBI, BANF1,
BANK1, BANP, BAP1, BASP1, BASP1-AS1, BATF2, BATF3, BAZ2A, BBOX1, BBS1, BBS10, BBS12, BBS5, BBS9, BCAM, BCAP29, BCAP31, BCAS4, BCAT1, BCAT2, BCL11A, BCL11B, BCL2, BCL2L1, BCL2L10,
BCL2L11, BCL2L13, BCL6B, BCL7B, BCL7C, BCLAF1, BCO2, BCR, BCRP2, BCS1L, BDH2, BDNF-AS, BDP1, BECN1, BEND3, BEND6, BEST4, BEX5, BHLHA9, BHLHE40, BHLHE41, BHMT, BICD1, BICD2, BICDL1,
BICDL2, BICDL3P, BICRA, BICRAL, BIK, BIRC2, BIRC3, BIRC7, BIVM, BKGD, BLCAP, BLID, BLM, BLOC1S3, BLTP2, BLTP3A, BLVRB, BMF, BMP1, BMP2, BMP8B, BNC2, BNIP1, BNIP2, BNIP3L,
BOD1, BOD1L1, BOLA3, BOLA3-DT, BORCS5, BPGM, BPI, BPIFA2, BPNT1, BPTF, BRAF, BRAP, BRAT1, BRCA1, BRD3OS, BRD7, BRD8, BRF2, BRI3BP, BROX, BRPF3, BRWD1, BRWD1-AS1, BRWD3, BTBD1,
BTBD16, BTBD17, BTBD18, BTBD19, BTBD7, BTD, BTF3, BTG1, BTN2A3P, BUB1, BUD23, BYSL, BZW1, C10orf90, C11orf21, C11orf24, C11orf71, C11orf86, C12orf42, C12orf56, C12orf57, C12orf71, C14orf119, C15orf40, C15orf61,
C16orf86, C16orf95, C17orf75, C18orf54, C19orf12, C1GALT1, C1orf115, C1orf220, C1orf35, C1orf50, C1orf52, C1orf56, C1orf74, C1QBP, C1QC, C1QL4, C1R, C1RL, C1RL-AS1, C20orf141, C20orf203, C20orf96, C21orf58, C2CD4A, C2CD5,
C2orf42, C2orf81, C3orf18, C3orf36, C3orf49, C4orf36, C4orf46, C5AR1, C5orf22, C5orf34, C6orf89, C8G, C9orf163, C9orf40, C9orf50, CA1, CA11, CA13, CA14, CA2, CAB39, CAB39L, CABLES2, CABP1, CACFD1,
CACNA1S, CACNB3, CACNG7, CACYBP, CADPS, CALB2, CALCB, CALHM5, CALM2, CALR, CAMK1D, CAMK2D, CAMKK2, CAMLG, CAMTA1, CAMTA2, CAP1, CAPN1, CAPN11, CAPN5, CAPN7, CAPRIN2, CAPZA2, CARD6, CARD9,
CARHSP1, CARINH, CARM1, CARMIL1, CARMIL2, CARNMT1, CASC2, CASD1, CASKIN1, CASKIN2, CASP10, CASP6, CASP7, CASP8, CASP9, CASTOR1, CASTOR3P, CATIP, CATSPER4, CATSPERD, CATSPERG, CATSPERZ, CAV1, CBFB, CBL,
CBLL1, CBLN2, CBLN4, CBR4, CBX2, CBX3, CBX4, CBX6, CBY2, CBY3, CC2D1B, CC2D2B, CCBE1, CCDC107, CCDC110, CCDC117, CCDC124, CCDC127, CCDC134, CCDC136, CCDC137, CCDC142, CCDC144A, CCDC144BP, CCDC144CP,
CCDC148, CCDC149, CCDC159, CCDC163, CCDC171, CCDC175, CCDC184, CCDC24, CCDC38, CCDC39, CCDC42, CCDC43, CCDC59, CCDC6, CCDC62, CCDC63, CCDC66, CCDC69, CCDC7, CCDC71L, CCDC73, CCDC80, CCDC83, CCDC85A, CCDC85B,
CCDC87, CCDC88C, CCDC90B, CCDC92, CCDC93, CCDC97, CCDC9B, CCER1, CCL1, CCL16, CCL25, CCL27, CCL8, CCN3, CCNA2, CCNB2, CCND1, CCNDBP1, CCNE2, CCNF, CCNG2, CCNI2, CCNL1, CCNL2, CCNO,
CCNP, CCNT1, CCNT2, CCP110, CCPG1, CCR1, CCR10, CCR5, CCRL2, CCS, CCSAP, CCT2, CCT3, CCT6A2P, CCT6A3P, CCT7, CCZ1, CCZ1B, CD14, CD160, CD164, CD1B, CD209, CD22, CD24,
CD274, CD2AP, CD300A, CD300LB, CD300LG, CD320, CD38, CD55, CD58, CD6, CD63, CD80, CD82, CD83, CD8A, CDADC1, CDC14A, CDC20, CDC20B, CDC25B, CDC26, CDC27, CDC34, CDC37, CDC37L1,
CDC40, CDC42BPA, CDC42BPB, CDC42BPG, CDC42EP1, CDC42EP2, CDC42EP4, CDC42SE1, CDC42SE2, CDC7, CDC73, CDCA4, CDCA8, CDH15, CDH22, CDH24, CDH3, CDHR2, CDIPT, CDK13, CDK14, CDK17, CDK2AP1, CDK3, CDK5,
CDK5RAP1, CDK5RAP3, CDK8, CDK9, CDKL4, CDKN2AIP, CDKN2C, CDKN2D, CDPF1, CDRT15P3, CDRT7, CDS2, CDX1, CDX2, CDYL2, CEACAM1, CEACAM3, CEACAM5, CEACAM6, CEACAM8, CEBPA, CEBPB, CEBPD, CEBPE, CEBPG,
CECR3, CEL, CELF1, CELF3, CELF5, CELSR1, CELSR2, CEMIP, CEMIP2, CEMP1, CENATAC, CENPB, CENPH, CENPL, CENPM, CENPN, CENPO, CENPS, CENPS-CORT, CENPV, CEP104, CEP120, CEP135, CEP152, CEP162,
CEP192, CEP350, CEP43, CEP57, CEP57L1, CEP70, CEP85, CEP95, CERCAM, CERS1, CES3, CETN4P, CFAP184, CFAP20, CFAP206, CFAP210, CFAP276, CFAP299, CFAP410, CFAP418, CFAP52, CFAP58, CFAP68, CFAP77, CFAP97D1,
CFL1, CFL1P1, CFLAR, CFLAR-AS1, CFP, CGB1, CGB2, CGB7, CGN, CGRRF1, CHAF1A, CHCHD10, CHCHD4, CHCHD5, CHCHD6, CHCT1, CHD1L, CHD2, CHD9, CHDH, CHEK1, CHEK2, CHGB, CHLSN, CHMP3,
CHMP4A, CHMP5, CHP1, CHPF, CHPT1, CHRM1, CHRNA5, CHRNA7, CHRND, CHRNE, CHST11, CHST12, CHST13, CHST2, CHST7, CHUK, CIAO1, CIAO2A, CIAO3, CIART, CIB1, CIB2, CIITA, CILK1, CILP,
CIMAP3, CIMIP2C, CIMIP5, CISD3, CISH, CITED2, CITED4, CIZ1, CKAP2, CKB, CKLF, CKLF-CMTM1, CLASP2, CLCF1, CLCN2, CLCN3, CLDN1, CLDN2, CLDN23, CLDN4, CLEC11A, CLEC12B, CLGN, CLIP1, CLMB,
CLOCK, CLPB, CLSTN3, CLTA, CLTB, CLU, CLUL1, CLYBL, CMC2, CMIP, CMKLR1, CMPK1, CMPK2, CMSS1, CMTM3, CMTM4, CMTM7, CMTM8, CNEP1R1, CNIH1, CNNM2, CNNM3, CNNM4, CNOT11, CNOT6L,
CNPPD1, CNPY1, CNPY2, CNTFR, CNTNAP1, CNTNAP4, CNTROB, COA1, COA5, COBLL1, COCH, COG1, COG2, COG3, COG6, COG8, COIL, COL11A1, COL12A1, COL13A1, COL14A1, COL16A1, COL17A1, COL19A1, COL1A1,
COL1A2, COL20A1, COL22A1, COL23A1, COL26A1, COL27A1, COL2A1, COL6A4P1, COL8A2, COL9A2, COLGALT1, COMMD7, COMMD8, COMTD1, COPE, COPG2, COPS4, COPS5, COPS7B, COPS8, COPZ1, COQ10A, COQ10B, COQ2, CORIN,
CORO1C, CORO2A, CORO2B, CORO7, CORO7-PAM16, COX11, COX14, COX15, COX19, COX20, COX6A1, COX7A2L, COX7B, COX8A, COXFA4L2, COXFA4L3, CPA1, CPD, CPE, CPEB2, CPEB3, CPEB4, CPED1, CPLANE1, CPLANE2,
CPLX1, CPLX3, CPNE2, CPNE4, CPNE5, CPNE7, CPNE8, CPS1-IT1, CPSF1, CPSF3, CPSF4L, CPSF7, CPXM1, CPZ, CR1, CR2, CRABP2, CRACDL, CRACR2A, CRB2, CRBN, CRCP, CREB1, CREB3L1, CREB3L2,
CREB3L4, CREB5, CREBZF, CREG2, CRELD1, CREM, CRH, CRIM1, CRIP1, CRIPT, CRK, CRKL, CRLF3, CRNDE, CRPPA, CRTC3, CRY1, CRY2, CRYBB2P1, CRYBG1, CRYM, CRYZ, CSDE1, CSF3, CSH2,
CSHL1, CSK, CSKMT, CSMD3, CSNK1A1, CSNK1G1, CSNK2A2, CSPP1, CSRNP1, CSRP2, CST1, CST9, CT45A1, CT45A6, CT55, CT62, CTBP2, CTCF, CTCFL, CTDSPL2, CTF1, CTHRC1, CTIF, CTNNA3, CTPS1,
CTR9, CTRL, CTSA, CTSO, CTSW, CTSZ, CTTNBP2NL, CTU1, CTXN1, CUEDC2, CUL5, CUL7, CUTA, CUTC, CUX1, CUX2, CXCL12, CXCL2, CXCL3, CXCR1, CXCR2, CXCR3, CXCR4, CXorf58, CXorf66,
CXXC1, CXXC5, CYB561D1, CYB5B, CYB5D1, CYB5R1, CYB5R4, CYBRD1, CYC1, CYP1A1, CYP1B1, CYP20A1, CYP26A1, CYP27B1, CYP2R1, CYP3A7, CYP46A1, CYP4V2, CYP51A1, CYREN, CYRIB, CYSTM1, CYTH4, CYTL1, D2HGDH,
DAAM1, DAB1, DAB2, DACT3, DAD1, DAGLA, DALRD3, DAPK2, DARS2, DAZAP1, DBIL5P, DBNDD1, DBP, DCAF12, DCAF17, DCAF5, DCANP1, DCBLD1, DCC, DCLRE1B, DCP1B, DCTD, DCTN1, DCTN2, DCTN3,
DCTN4, DCTN6, DCTPP1, DCUN1D4, DCXR, DDAH1, DDAH2, DDHD1, DDIT3, DDIT4, DDN, DDOST, DDRGK1, DDX1, DDX11, DDX18, DDX20, DDX21, DDX23, DDX27, DDX28, DDX31, DDX46, DDX47, DDX49,
DDX5, DDX52, DDX55, DDX6, DDX60, DEAF1, DECR1, DECR2, DEDD, DEF6, DEF8, DEFB121, DEFB123, DEFB132, DEGS1, DEK, DENND1C, DENND2C, DENND4B, DENND5B, DENND6B, DENR, DEPDC1B, DEPTOR, DESI2,
DET1, DFFB, DGAT1, DGAT2, DGCR6, DGKA, DGKD, DHFR, DHRS13, DHRS4, DHRS4-AS1, DHRS4L1, DHRS7, DHTKD1, DHX34, DHX35, DHX8, DHX9, DIAPH1, DIDO1, DIP2A, DIP2B, DIPK1A, DIPK2A, DIRC3,
DISP3, DKK1, DKK2, DLAT, DLEC1, DLG4, DLK2, DLL3, DLL4, DLX1, DLX2, DLX3, DMAC2, DMAC2L, DMC1, DMRT2, DMTN, DMXL2, DNAAF1, DNAAF2, DNAAF3, DNAAF8, DNAAF9, DNAH7, DNAI7,
DNAJB2, DNAJB8-AS1, DNAJC11, DNAJC14, DNAJC16, DNAJC22, DNAJC30, DNASE1, DNER, DNLZ, DNM1, DNM2, DNMBP, DNMT3A, DNMT3B, DNPEP, DNPH1, DNTTIP1, DNTTIP2, DOC2GP, DOCK3, DOCK5, DOCK6, DOCK8, DOCK8-AS1,
DOK2, DOK3, DOP1A, DPAGT1, DPEP3, DPH1, DPH2, DPH7, DPP3, DPP8, DPY19L1, DPY19L2P3, DPY30, DPYSL5, DRAM1, DRC12, DRC2, DRC4, DRC8, DRD1, DRD3, DROSHA, DSC2, DSCR9, DSE,
DSEL, DSN1, DTD1, DTL, DTWD2, DTX4, DUS2, DUSP1, DUSP11, DUSP12, DUSP13B, DUSP14, DUSP15, DUSP16, DUSP18, DUSP2, DUSP23, DUSP28, DUSP3, DUSP4, DUSP5, DUSP7, DUSP9, DUT, DVL1,
DYNC1LI2, DYNC2H1, DYNC2I1, DYNLL1, DYNLL2, DYNLT2, DYNLT4, DYRK2, DYRK3, DYSF, DZIP1L, E2F1, E2F3, EAF1, EARS2, ECD, ECE2, ECHDC2, ECI1, ECI2, ECSIT, EDAR, EDEM2, EDN1, EDN2,
EEA1, EEF1AKMT2, EEF2, EEF2K, EEIG2, EFCAB11, EFCAB13, EFHD1, EFNB1, EFNB2, EGLN2, EGR1, EGR2, EGR3, EGR4, EHBP1, EHBP1L1, EHD1, EHD2, EHD3, EHD4, EI24, EID2, EID2B, EIF1,
EIF1AD, EIF1AX, EIF1B, EIF2B4, EIF2B5, EIF2D, EIF2S1, EIF2S3, EIF3F, EIF3G, EIF3J, EIF4E, EIF4E2, EIF4EBP1, EIF4EBP2, EIF4EBP3, EIF4ENIF1, EIF5B, ELAPOR1, ELAPOR2, ELAVL3, ELF3, ELF5, ELFN1, ELFN2,
ELK4, ELL, ELL2, ELL3, ELMO1, ELMO3, ELMOD2, ELN, ELOA2, ELOF1, ELOVL1, ELOVL2, ELOVL4, ELP1, ELP6, EMB, EMC4, EMC9, EME2, EMID1, EMILIN2, EML3, EML6, ENC1, ENDOG,
ENKD1, ENOPH1, ENOSF1, ENTPD4, ENTPD6, ENTREP2, EOGT, EOLA2, EOMES, EP300, EP400, EPAS1, EPB41L4A, EPB41L4A-AS1, EPB41L4B, EPB42, EPC1, EPC2, EPCIP-AS1, EPDR1, EPHA1, EPHA10, EPHA2, EPHA4, EPHA6,
EPHB1, EPHB2, EPHB3, EPHB4, EPHB6, EPHX1, EPHX4, EPO, EPOP, EPOR, EPPIN, EPPIN-WFDC6, EPRS1, EPX, ERAL1, ERBB2, ERBB3, ERBIN, ERCC4, ERCC5, ERCC6, ERI2, ERLIN1, ERLIN2, ERMARD,
ERMN, ERMP1, ERP27, ERP29, ESAM, ESCO1, ESD, ESPL1, ESPN, ESR2, ESRP1, ESRRA, ESS2, ESYT1, ESYT2, ETFDH, ETFRF1, ETS2, EVC, EVC2, EVI5L, EVPLL, EVX2, EXD1, EXD3,
EXO1, EXOC8, EXOG, EXOSC2, EXOSC3, EXOSC6, EXOSC8, EXT2, EXTL3, EYA1, EYA3, EZR, F10, F2R, F2RL1, F2RL3, F5, FA2H, FAABTP, FAAP100, FABP5, FABP6, FADS1, FADS2, FADS6,
FAF1, FAF2, FAHD2A, FAM111A, FAM117A, FAM133B, FAM135A, FAM149B1, FAM151B, FAM156A, FAM161A, FAM162A, FAM167A, FAM167B, FAM171A2, FAM177A1, FAM177B, FAM184A, FAM193A, FAM193B, FAM194C, FAM199X, FAM201A, FAM204A, FAM215A,
FAM216A, FAM219B, FAM220A, FAM222A, FAM225A, FAM225B, FAM229B, FAM234A, FAM234B, FAM241B, FAM32A, FAM3C, FAM43A, FAM47E-STBD1, FAM50B, FAM53B, FAM66B, FAM66C, FAM66D, FAM76A, FAM76B, FAM78A, FAM89B, FAM8A1, FANCA,
FANCF, FANCI, FANCM, FANK1, FAR1, FARS2, FAS, FAS-AS1, FASN, FASTKD4, FASTKD5, FATE1, FBRSL1, FBXL13, FBXL14, FBXL19-AS1, FBXL3, FBXL8, FBXL9P, FBXO11, FBXO16, FBXO17, FBXO31, FBXO32, FBXO33,
FBXO34, FBXO4, FBXO42, FBXO43, FBXO46, FBXO48, FBXO6, FBXO7, FBXW5, FBXW7, FCHO2, FCHSD2, FCN3, FCRL6, FCRLB, FCSK, FDPS, FDX1, FDXACB1, FEM1A, FEM1B, FER, FERMT1, FERMT3, FES,
FFAR1, FGD6, FGF1, FGF19, FGF5, FGF7, FGF8, FGF9, FGFBP2, FGFBP3, FGFR1, FGFR4, FGFRL1, FHIP2A, FHL3, FHOD1, FIBCD1, FIBP, FICD, FIG4, FIGLA, FIMP1, FIS1, FITM2, FJX1,
FKBP10, FKBP3, FKBP4, FKBP7, FLI1, FLJ13224, FLJ25758, FLJ33534, FLJ36000, FLJ36777, FLJ42351, FLJ45513, FLNA, FLNB, FLOT2, FLRT3, FLT3LG, FLVCR2, FMC1, FMNL2, FMNL3, FMO4, FMO5, FMOD, FNDC1,
FNDC3A, FNDC3B, FNDC5, FNDC8, FNTB, FOSL1, FOSL2, FOXA1, FOXA2, FOXA3, FOXC1, FOXD2, FOXJ2, FOXL2, FOXL2NB, FOXN2, FOXN4, FOXO1, FOXQ1, FOXS1, FPGS, FRA10AC1, FRAT1, FRAT2, FRG1,
FRG1BP, FRMD6-AS1, FRS2, FRS3, FRY, FSAF1, FSCB, FSD1L, FSIP2, FST, FSTL4, FTCDNL1, FTO, FTSJ1, FTSJ3, FTX, FUBP1, FUCA1, FUCA2, FUNDC1, FUT2BP, FUT4, FUT8, FUZ, FXN,
FXR1, FXR2, FXYD3, FXYD5, FXYD7, FYB2, FYN, FYTTD1, FZD1, FZD4, FZD5, FZD7, FZD9, G3BP1, GAA, GAB2, GAB3, GAB4, GABBR2, GABPB2, GABRA5, GABRB1, GAD1, GADD45B, GADD45G,
GAK, GAL3ST4, GALK1, GALNS, GALNT10, GALNT11, GALNT13, GALNT14, GALNT16, GALNT18, GALNT4, GALR2, GALT, GAPVD1, GAREM1, GAREM2, GARIN1A, GAS1, GAS2L1, GASK1B, GATA2, GATA3, GATA6, GATAD1, GATAD2A,
GATAD2B, GATB, GATD3, GATM, GBA1, GBA1LP, GBA3, GBE1, GBX1, GCFC2, GCG, GCH1, GCHFR, GCLC, GCLM, GCN1, GDAP1L1, GDAP2, GDE1, GDF1, GDF11, GDF15, GDF5, GDF9, GDPD1,
GDPD2, GDPD3, GDPD5, GDPGP1, GEM, GEMIN4, GET4, GFER, GFI1, GFI1B, GFM1, GFM2, GFOD1, GFUS, GGA1, GGA3, GGACT, GGH, GGNBP1, GGNBP2, GGPS1, GGT6, GGT7, GGTA1P, GGTLC2,
GH1, GH2, GHITM, GHR, GID8, GIGYF1, GIMAP2, GIMAP5, GIMAP6, GINM1, GINS4, GIPC3, GIT2, GJA1, GJB2, GJC1, GJC3, GJD3, GK5, GLB1L3, GLCCI1, GLCE, GLG1, GLI1, GLIPR1L1,
GLIPR1L2, GLIPR2, GLIS2, GLMN, GLP1R, GLP2R, GLRA1, GLRA2, GLTP, GLTPD2, GMFB, GMIP, GMPPA, GMPR, GMPS, GNA12, GNA14, GNAI1, GNAS, GNAS-AS1, GNAT1, GNPAT, GNPDA1, GNPDA2, GNPTAB,
GOLGA8A, GOLIM4, GOLM1, GOLPH3, GOLT1A, GON7, GOPC, GORASP2, GOSR1, GOT2, GP1BB, GPAT4, GPATCH4, GPBP1L1, GPCPD1, GPER1, GPHN, GPKOW, GPN3, GPR108, GPR12, GPR137C, GPR142, GPR156, GPR160,
GPR17, GPR173, GPR19, GPR3, GPR35, GPR39, GPR45, GPR55, GPR62, GPR88, GPRC5A, GPRC5B, GPRIN1, GPSM2, GPX4, GPX8, GRAMD1C, GRB2, GREB1, GREB1L, GRHL1, GRIA4, GRIK3, GRIK4, GRIN2A,
GRIN2C, GRIN2D, GRIN3B, GRK2, GRK5, GRM8, GRN, GRPR, GRWD1, GSAP, GSDMB, GSE1, GSN, GSS, GSTA4, GSTP1, GSTZ1, GTF2E2, GTF2F2, GTF2H2C, GTF2H2C_2, GTF3A, GTF3C4, GTF3C6, GTPBP10,
GTPBP2, GTPBP3, GTPBP4, GUCY2EP, GUSBP1, GUSBP2, GUSBP4, GXYLT1, GXYLT2, GYG1, GYS1, H1-10, H1-10-AS1, H19, H2AC20, H2AC21, H2AC25, H2AC7, H2AC8, H2AX, H2AZ1, H2AZ2, H2BC21, H2BC26, H2BC7,
H2BC8, H2BC9, H3-3A, H3-3B, H3C10, H3C11, H3C4, H3C7, H3C8, H3P6, H4C13, H4C16, H4C2, H4C3, H4C4, H4C5, H6PD, HACE1, HACL1, HADHA, HADHB, HAO2, HAPLN2, HAPLN3, HAPLN4,
HARBI1, HAS2, HAS3, HASPIN, HAUS3, HAUS6, HAUS7, HAX1, HBEGF, HBP1, HBQ1, HCAR1, HCFC1, HCG11, HCG25, HCK, HCN2, HCN3, HCRT, HCRTR1, HDAC10, HDAC2, HDAC3, HDAC4, HDAC5,
HDAC7, HDDC3, HDHD5, HDLBP, HEATR3, HEBP1, HEBP2, HECTD1, HECTD2, HELQ, HELZ2, HEPACAM, HEPACAM2, HERC5, HERC6, HES1, HES3, HES4, HES6, HEXD, HEXIM1, HEXIM2, HEYL, HGF, HGFAC
